Transcription factor: ZNF468 (zinc finger protein 468)
Species: Homo sapiens
Database: ChEA3 tissue library, endocrine glands
Content: genes co-expressed with the factor in samples of this tissue

Co-expressed genes (300):
CLDND1, RP11-59E19.3, EPHA5, RP11-235P11.1, MAGEA3, DYRK3, RP11-18B3.2, CHD1, AC002075.3, RAD17P2, PAQR3, MAGEA2, ZSCAN22, CTBP2P8, ZBTB11, LCORL, SLC19A2, PDHA1P1, RP11-272L13.4, OSTCP8, H4C14, GPR3, RP4-814D15.1, FEM1C, H2AC18,
NCR3LG1, HNRNPA1P29, RP11-30H9.1, CRYZP1, HIF1A, ZNF805, PDE12, ITPRIP, MAPK6P3, SPMIP2, TIPARP, SUCLA2P2, HNRNPA1P68, RP11-447G11.1, PTGS2, RALGAPA1P1, ADAM21, MAGEA1, FOXD1, MAGEA2B, RELT, FAM180A, MYH13, MAGEC2, PHB1P12,
PAGE5, RBM15, RP11-406H23.5, ZNF57, DSCR4, CTD-2540L5.9, OCLM, MAGEA12, MRPS18BP2, GCNT1P2, SRFBP1, NAMPTP1, TRIML1, CBX5P1, SEPTIN7P6, POU5F1P5, MMP16, MAPK6, CD70, COX6A1P2, PPP1R12A, MAGEA10, HES4, ZNF845, YOD1,
NF1P4, RP11-74D7.1, PPP1R3C, NAP1L4P1, NPAT, MTND5P26, AHR, AC002429.5, GNG12, MTND4P32, ZBTB10, RP11-272L13.2, TLCD3A, RFPL4AP3, RP3-407E4.4, EREG, RAB8B, USP36, ZNF28, SRPK2, ZBTB43, RLIM, MIMS1, MAGEA9B, H2AC16,
TRPC4, FAM111B, KLHL26, MTCYBP32, RP11-39C10.1, H2BP1, ADAM20P3, UHRF2, STRIP2, HMGB1P14, GABRQ, BAGE2, ZNF627, USP37, KRT18P54, RP11-142L4.2, RP11-529H22.1, ZNF441, EFL1P2, RPRD1B, RBL1, MRPL49P2, RP11-498E11.2, ADAM17, H2AC15,
AP000304.12, CCL26, ADAM20, ZSWIM6, SOCS4, FBXO33, CXCL2, H4C4, PNP, TET1P1, TRMT61A, AC073091.2, B3GNT5, PAICSP1, COQ10BP2, ZNF878, VAPA, GJA9, CELF1, ARF1P3, XRCC2, SMURF1, NOCT, KLHL15, DIPK2A,
HACD2, RP11-393I2.2, RP11-340I6.6, GEM, RP11-606P2.1, NFIL3, SLC4A10, CFHR3, RNF175, RP11-225N10.3, CCNT1, PWWP2A, LIN7C, AMD1, MFAP3, LIN54, MED15P6, NGF, ZNF695, TTI1, DUTP2, CTAGE14P, POLHP1, BAG4, RP11-560A7.1,
CTD-2102P23.1, PES1P1, H3C3, SRP72P2, OR52E6, PI4K2A, RP11-959I15.1, GPNMB, ZNF35, TYRO3P, DNTTIP2, KHDRBS3, KRTAP19-1, AC023128.2, ARRDC3, MTATP6P19, ZNF670, ARRDC4, ZNF600, ADM, CBL, RP11-384B12.2, RPS26P6, KRT12, SPTY2D1,
PTAR1, TATDN1P1, FTH1P15, OTOGL, FOXC1, RPL29P29, KLHL21, CCDC18, FERMT2, FANCB, ZNF410, RP11-156P1.2, ARL5B, C4orf46, NDUFAF4P2, ETF1, MEX3B, ZBTB34, OBP2A, HELLS, ZNF433, MCM7, CDK2, RP11-575G13.2, OR52E5,
H2AC11, PPP2R1B, RP11-403B2.10, RPL7AP65, RP11-601H16.1, KRT18P7, OSER1, ZNF280A, AKR7A2P1, RCOR1, RPL21P121, TAS2R19, MME, H2BC17, RAB9BP1, MAFG, DBF4P1, OR8F1P, NUP58, EAF1, GNAT3, CSAG2, RLF, VMA21, RASAL2,
MORC3, TFRC, LBP, SDCBP, ZC3H12A, RP5-1049G16.4, SPTLC1P1, IL1RAP, FBXO32, ARHGAP5, NUFIP2, RP11-330M2.4, RINT1, RP3-468K18.6, EGFL6, AC009784.4, GNA13, TMEM38B, ADNP2, ZNF146, RP11-346C16.1, HRK, RP11-2H8.4, SP4, KLHL11,
RP11-1070B7.2, LRTM3, H2BC9, NAMPT, DTL, RRN3, NUP153, MARK2P8, CTDSPL2, RP11-589M4.4, POLR3D, KITLG, NEU1, RP11-1070B7.3, SIRT1, KRT75, HNRNPA3P9, ZNF887P, TAF9, SNX6P1, RP11-1174L13.2, RP11-673E1.3, CPEB2, RP11-244H18.4, NDUFB8P1
